# congenital stationary night blindness

Organism: Drosophila melanogaster
Source: Alliance of Genome Resources disease annotations
Evidence codes: IEA electronic annotation

A hereditary night blindness that is characterized by hemeralopia with a moderate loss of visual acuity and caused by defective photoreceptor-to-bipolar cell signaling with common ERG findings of reduced or absent b-waves and generally normal a-waves.

Associated genes (5):
- Ca-alpha1D (Ca[2+]-channel protein alpha[[1]] subunit D): implicated via orthology, IEA based on CACNA1F (Hsa), Cacna1f (Rno), cacna1fa (Dre)
- CG34357 (uncharacterized protein): implicated via orthology, IEA based on GUCY2D (Hsa)
- CG13526 (uncharacterized protein): implicated via orthology, IEA based on CABP4 (Hsa)
- nan (nanchung): implicated via orthology, IEA based on TRPV3 (Hsa)
- Trpm (Transient receptor potential cation channel, subfamily M): implicated via orthology, IEA based on TRPM1 (Hsa)

Further genes annotated to more specific terms (10):
smog CG43795 Nckx30C krz Gprk2 Gbeta13F mtt Galphai CG31760 Pde6

Identifier: DOID:0050534
Synonyms: congenital essential nyctalopia; congenital stationary night blindness, type 1; hemeralopia-myopia
Parent terms: is a physical disorder; is a myopia; is a hereditary night blindness
Child terms with annotated genes: Oguchi disease-1 (1); Oguchi disease-2 (1); congenital stationary night blindness 1G (1); congenital stationary night blindness autosomal dominant 3 (1); congenital stationary night blindness autosomal dominant 2 (1); congenital stationary night blindness 1B (1); congenital stationary night blindness 1H (1); congenital stationary night blindness 1C (1); congenital stationary night blindness 1D (1); congenital stationary night blindness 1E (3); congenital stationary night blindness 2A (1)
